Disease: skin melanoma
Species: Xenopus laevis
Database: Alliance of Genome Resources disease annotations
Description: A skin cancer that has material basis in melanocytes.
Identifier: DOID:8923
Synonyms: cutaneous malignant melanoma; cutaneous melanoma; hereditary dysplastic nevus syndrome; malignant melanoma of skin
Parent terms: is a melanoma; is a skin cancer
Child terms with annotated genes: familial melanoma (12)
Evidence codes: IEA electronic annotation

Associated genes (38):
- aff4.L (AF4/FMR2 family member 4 L homeolog): marker via orthology, IEA based on AFF4 (Hsa)
- aff4.S (AF4/FMR2 family member 4 S homeolog): marker via orthology, IEA based on AFF4 (Hsa)
- agt.L (angiotensinogen L homeolog): marker via orthology, IEA based on AGT (Hsa)
- agt.S (angiotensinogen S homeolog): marker via orthology, IEA based on AGT (Hsa)
- arhgap44.L (Rho GTPase activating protein 44 L homeolog): implicated via orthology, IEA based on ARHGAP44 (Hsa)
- arhgap44.S (Rho GTPase activating protein 44 S homeolog): implicated via orthology, IEA based on ARHGAP44 (Hsa)
- brca2.L (BRCA2, DNA repair associated L homeolog): implicated via orthology, IEA based on BRCA2 (Hsa)
- cd40.L (CD40 molecule, TNF receptor superfamily member 5 L homeolog): marker via orthology, IEA based on CD40 (Hsa)
- cd40.S (CD40 molecule, TNF receptor superfamily member 5 S homeolog): marker via orthology, IEA based on CD40 (Hsa)
- chaf1b.L (chromatin assembly factor 1 subunit B L homeolog): marker via orthology, IEA based on CHAF1B (Hsa)
- ctcf.L (CCCTC-binding factor L homeolog): implicated via orthology, IEA based on CTCF (Hsa)
- ctcf.S (CCCTC-binding factor S homeolog): implicated via orthology, IEA based on CTCF (Hsa)
- ddr1.L (discoidin domain receptor tyrosine kinase 1 L homeolog): marker via orthology, IEA based on DDR1 (Hsa) | implicated via orthology, IEA based on DDR1 (Hsa)
- ddr1.S (discoidin domain receptor tyrosine kinase 1 S homeolog): implicated via orthology, IEA based on DDR1 (Hsa) | marker via orthology, IEA based on DDR1 (Hsa)
- eml1.L (EMAP like 1 L homeolog): implicated via orthology, IEA based on EML1 (Hsa)
- eml1.S (EMAP like 1 S homeolog): implicated via orthology, IEA based on EML1 (Hsa)
- fanca.L (FA complementation group A L homeolog): implicated via orthology, IEA based on FANCA (Hsa)
- fancd2.L (FA complementation group D2 L homeolog): marker via orthology, IEA based on FANCD2 (Hsa)
- gstm1.S (glutathione S-transferase mu 1 S homeolog): implicated via orthology, IEA based on GSTM1 (Hsa)
- gstt1.L (glutathione S-transferase theta 1 L homeolog): implicated via orthology, IEA based on GSTT1 (Hsa)
- hif1a.L (hypoxia inducible factor 1 subunit alpha L homeolog): marker via orthology, IEA based on HIF1A (Hsa)
- hif1a.S (hypoxia inducible factor 1 subunit alpha S homeolog): marker via orthology, IEA based on HIF1A (Hsa)
- mmp1.L (matrix metallopeptidase 1 L homeolog): implicated via orthology, IEA based on MMP1 (Hsa)
- mmp1.S (matrix metallopeptidase 1 S homeolog): implicated via orthology, IEA based on MMP1 (Hsa)
- mmp2.S (matrix metallopeptidase 2 S homeolog): marker via orthology, IEA based on MMP2 (Hsa)
- mmp9.2.L (matrix metallopeptidase 9 gene 2 L homeolog): marker via orthology, IEA based on MMP9 (Hsa) | implicated via orthology, IEA based on MMP9 (Hsa)
- mmp9.2.S (matrix metallopeptidase 9 gene 2 S homeolog): implicated via orthology, IEA based on MMP9 (Hsa) | marker via orthology, IEA based on MMP9 (Hsa)
- mmp9.S (matrix metallopeptidase 9 gene 1 S homeolog): marker via orthology, IEA based on MMP9 (Hsa) | implicated via orthology, IEA based on MMP9 (Hsa)
- oca2.L (oculocutaneous albinism II L homeolog): implicated via orthology, IEA based on OCA2 (Hsa)
- pdcd4.L (programmed cell death 4 L homeolog): marker via orthology, IEA based on PDCD4 (Hsa)
- pdcd4.S (programmed cell death 4 S homeolog): marker via orthology, IEA based on PDCD4 (Hsa)
- ret.L (ret proto-oncogene L homeolog): implicated via orthology, IEA based on RET (Hsa)
- ret.S (ret proto-oncogene S homeolog): implicated via orthology, IEA based on RET (Hsa)
- stat3.L (signal transducer and activator of transcription 3 gene 1 L homeolog): marker via orthology, IEA based on STAT3 (Hsa)
- tyr.L (tyrosinase L homeolog): implicated via orthology, IEA based on TYR (Hsa)
- tyr.S (tyrosinase S homeolog): implicated via orthology, IEA based on TYR (Hsa)
- vdr.L (vitamin D receptor L homeolog): implicated via orthology, IEA based on VDR (Hsa)
- vdr.S (vitamin D receptor S homeolog): implicated via orthology, IEA based on VDR (Hsa)

Further genes annotated to more specific terms (12):
mitf.S, pot1.L, xrcc3.L, mitf.L, mc1r.L, mc1r.S, stk11.L, braf.L, cdk4.S, tert.L, braf.S, stk11.S
